Organism: Rattus norvegicus
Source: Rat Genome Database disease ontology annotations
Evidence codes: ISO sequence orthology

Genes annotated directly (1):
- Cirop (ciliated left-right organizer metallopeptidase): ISO from OMIM; ISO from ClinVar PMID:25741868

Disease: visceral heterotaxy 12
A visceral heterotaxy that is characterized by defects in the asymmetric positioning of visceral organs across the left-right axis, known as laterality defects and that has material basis in homozygous or compound heterozygous mutation in the CIROP gene on chromosome 14q11.
Identifier: DOID:0051026
Synonyms: HTX12; Visceral Heterotaxy 12, Autosomal
Parent terms: is a autosomal recessive disease; is a Visceroatrial Heterotaxy, Autosomal Recessive
